GO term: positive regulation of core promoter binding
Species: Mus musculus
Database: Gene Ontology annotations
Description: Any process that activates or increases the frequency, rate or extent of core promoter binding.
Identifier: GO:1904798
Synonyms: up regulation of core promoter binding; up-regulation of core promoter binding; upregulation of core promoter binding
Parent terms: is a positive regulation of transcription regulatory region DNA binding
Aspect: biological process
Evidence codes: IMP mutant phenotype

Genes annotated directly (1):
- Foxc1 (forkhead box C1): involved in, IMP PMID:25808752
